Endothelin receptor (EDNR)
Therapeutic Target Database, clinical trial target

Synonyms: Human endothelin receptor

Drugs by highest clinical status
Phase 3: Clazosentan (antagonist)
Phase 2: Aprocitentan (antagonist)
Discontinued in Phase 2: TAK-044 (modulator)
Terminated: Ro-46-2005 (modulator)
